# negative regulation of saliva secretion

Organism: Sus scrofa
Source: Gene Ontology annotations
Aspect: biological process
Evidence codes: IEA electronic annotation

Any process that stops, prevents or reduces the frequency, rate or extent of saliva secretion.

Genes annotated directly (2):
- NEUROG1 (neurogenin 1): involved in, IEA
- TIFAB (TIFA inhibitor): involved in, IEA

Identifier: GO:1905747
Synonyms: down regulation of saliva secretion; down regulation of salivation; down-regulation of saliva secretion; down-regulation of salivation; downregulation of saliva secretion; downregulation of salivation
Parent terms: is a regulation of saliva secretion; is a negative regulation of secretion; is a negative regulation of digestive system process
Regulates: negatively regulates saliva secretion
